atrioventricular node cell development
Gallus gallus, Gene Ontology annotations

The process whose specific outcome is the progression of an atrioventricular (AV) node cell over time, from its formation to the mature state.

Identifier: GO:0060928
Synonyms: AV node cell development
Parent terms: is a cardiac pacemaker cell development; part of atrioventricular node cell differentiation
Aspect: biological process
Evidence codes: IEA electronic annotation

Genes annotated directly (3):
- BMPR1A (bone morphogenetic protein receptor type 1A): involved in, IEA
- MAML1 (mastermind like transcriptional coactivator 1): involved in, IEA
- TBX5 (T-box 5): involved in, IEA
